larval olfactory receptor neuron Or30a
Drosophila melanogaster, Alliance of Genome Resources curated wild-type expression

Larval olfactory receptor neuron (ORN) that expresses Or30a and outputs to larval uniglomerular projection neuron 30a in glomerulus 30a.

Identifier: FBbt:00100422
Synonyms: larval odorant receptor neuron Or30a; larval olfactory sensory neuron Or30a; larval ORN Or30a; larval OSN Or30a; ORN (Or30a); OSN (Or30a)
Parent terms: is a olfactory receptor neuron of dorsal organ

Genes expressed here (1):
- Or30a (Odorant receptor 30a): (larval stage, in situ reporter) PMID:19502424
